# protein phosphatase 2A binding (GO:0051721)

Organism: Danio rerio
Source: FishEnrichr library GO Molecular Function 2018
Set type: genes annotated to a Gene Ontology molecular function

Genes (9):
- ankle2 (ankyrin repeat and LEM domain containing 2)
- cttnbp2nla (CTTNBP2 N-terminal like a)
- cttnbp2nlb (CTTNBP2 N-terminal like b)
- ensaa (endosulfine alpha a)
- igbp1 (immunoglobulin binding protein 1)
- mastl (microtubule associated serine/threonine kinase-like)
- strn (striatin, calmodulin binding protein)
- strn3 (striatin, calmodulin binding protein 3)
- strn4 (striatin, calmodulin binding protein 4)
